Organism: Mus musculus
Source: TransmiR v3, ChIP-seq

Level 1: binding at a predicted promoter (9):
- mmu-mir-26b
- mmu-mir-12202
- mmu-mir-1894
- mmu-mir-7658
- mmu-mir-1945
- mmu-mir-6976
- mmu-mir-7021
- mmu-mir-101c
- mmu-mir-6236

Level 2: binding at a promoter supported by high-throughput data (38):
- mmu-mir-719
- mmu-mir-6984
- mmu-mir-207
- mmu-mir-6998
- mmu-mir-30d
- mmu-mir-6970
- mmu-mir-3473e
- mmu-mir-26a-2
- mmu-mir-103-1
- mmu-mir-7672
- mmu-mir-546
- mmu-mir-7675
- mmu-mir-7024
- mmu-mir-1934
- mmu-mir-6994
- mmu-mir-6975
- mmu-mir-7052
- mmu-mir-7068
- mmu-mir-1958
- mmu-mir-6541
- mmu-mir-5125
- mmu-mir-7039
- mmu-mir-6967-1
- mmu-mir-6971
- mmu-mir-6948
- mmu-mir-7075
- mmu-mir-697
- mmu-mir-7663
- mmu-mir-6952
- mmu-mir-5619
- mmu-mir-7061
- mmu-mir-3569
- mmu-mir-186
- mmu-mir-7026
- mmu-mir-6946
- mmu-mir-8098
- mmu-mir-7674
- mmu-mir-8094

Transcription factor: Elk1 (ETS transcription factor ELK1)
